Organism: Homo sapiens
Source: DIANA-TarBase v9

Targets supported by CLASH (15):
SALL1, SURF4, FBN2, ATP5MC3, TSC22D3, RPLP1, WDR37, NDE1, FANCG, TNKS, RPL7A, TRAPPC12, ATP5F1B, ANAPC1, SAT1

Targets supported by CLASH, HITS-CLIP, PAR-CLIP (2):
CTNNB1 AP3D1

Targets supported by CLASH, HITS-CLIP, PAR-CLIP, qCLASH (1):
- TUBA1B (tubulin alpha 1b)

Targets supported by CLASH, PAR-CLIP (10):
- ACTB (actin beta)
- ACTG1 (actin gamma 1)
- AGPAT3 (1-acylglycerol-3-phosphate O-acyltransferase 3)
- ATP11A (ATPase phospholipid transporting 11A)
- C8orf33 (chromosome 8 open reading frame 33)
- GNB2 (G protein subunit beta 2)
- LDLRAD3 (low density lipoprotein receptor class A domain containing 3)
- MAPK7 (mitogen-activated protein kinase 7)
- NUCLEOLIN (nucleolin multifunctional protein)
- RACK1 (receptor for activated C kinase 1)

Targets supported by CLASH, PAR-CLIP, qCLASH (2):
- MT-CO1 (mitochondrially encoded cytochrome c oxidase I)
- NCEH1 (neutral cholesterol ester hydrolase 1)

Targets supported by CLASH, qCLASH (1):
MT-ND1

Targets supported by Chimeric fragments (2):
KMT5B, FRS2

Targets supported by Chimeric fragments, qCLASH (1):
- NOC2L (NOC2 like nucleolar associated transcriptional repressor)

Targets supported by HITS-CLIP (315):
ABCA3 ABCD4 ABHD17B ABI2 ACTR1B AGAP2 ALDH7A1 ALG3 ANKHD1 ANKS1B ANXA1 AP2A1 AP2B1 APLP1 ARHGAP32 ARHGEF10L ARID2 ARRDC3 ASCC3 ATG2A ATP2B3 B3GALT2 B3GAT1 B4GAT1 BAIAP3
BCAS3 BEND3 BHLHE40 BRSK1 BRWD3 C11orf24 C1orf56 CAB39 CAMK1 CAPRIN2 CASK CCDC120 CCNA2 CCNT1 CDIPT CELSR2 CHD3 CHGA CHST2 CHURC1-FNTB CLCN4 CLIP3 CNDP2 CNTNAP1 CRELD1
CRKL CRTAC1 CSMD2 CTR9 CTSF CWF19L1 CYFIP2 DAAM2 DBNL DERPC DGCR2 DIAPH1 DISP1 DMD DMTN DNAJC30 DOCK7 DOCK9 DOK5 DPYSL3 DYNC1LI1 EEF2K EIPR1 EMILIN3 ENSG00000203546
ENSG00000261915 ENSG00000272410 ENSG00000273398 ENSG00000283761 ENSG00000284431 ENSG00000284820 ENSG00000284946 ENSG00000285245 ENSG00000285779 ENSG00000288550 ENSG00000288683 ESD ETF1 FBXL5 FEM1B FNTB FOCAD FRMD6 GAB1 GATAD2B GIPC1 GMFB GOLIM4 GPR12 GPX3
GREM1 GRIN1 GRM7 GSN GTF3C2 H3C3 HEATR1 HEATR5A HECW1 HECW2 HHIP HIF1A HLA-B HLF HMGB1 HTRA1 IER3IP1 INO80B-WBP1 INPP4A INPP5J IPO8 IRX3 ITPKB JARID2 JOSD1
KCNH1 KCNJ3 KCNK1 KCTD3 KHNYN KIF3B KPNA6 KRT18 LGALS3 LONP1 LPL LRP2BP LRPPRC LRRTM4 MACF1 MACROD1 MAGI3 MAP2K2 MAPK8IP3 MAPRE1 MATR3 MCF2L2 MCM6 MCRS1 MEIOB
MGAT4A MID1IP1 MLPH MMP2 MOAP1 MSANTD3-TMEFF1 MTSS1 MUS81 MYCBP2 MYCN MYO1F NAP1L4 NBDY NCAM2 NCOA4 NFASC NFKBIL1 NIN NNAT NOD1 NOTCH2 NOVA2 NPTXR NR3C2 NRAS
NRXN1 NTRK3 OS9 OTUD1 OXTR P3H1 PCDHGA1 PCDHGA10 PCDHGA11 PCDHGA2 PCDHGA3 PCDHGA4 PCDHGA5 PCDHGA6 PCDHGA7 PCDHGA8 PCDHGA9 PCDHGB1 PCDHGB2 PCDHGB3 PCDHGB4 PCDHGB5 PCDHGB6 PCDHGB7 PCDHGC3
PCDHGC4 PCDHGC5 PCIF1 PDK1 PEAR1 PFKM PHF10 PLBD2 PLCE1 PLXDC1 PLXNB3 PNMA2 POU3F2 PPA2 PPP2R1A PPP3CB PRDM8 PROX1 PSMD9 PTEN PTN PTPRZ1 RAB6B RAB8A RACGAP1
RAD23A RASGEF1A RAVER1 RB1CC1 RC3H1 RGS11 RLIM RNF115 RNF146 RORA RORB RPL37A RPS23 RSRC2 SALL2 SCN1B SCN2B SEC14L1 SEC23B SEC24B SENP3 SENP3-EIF4A1 SET SH3BP4 SIPA1L2
SLC12A2 SLC12A5 SLC35F5 SLC37A1 SLC41A2 SLC45A1 SLC66A3 SLC71A1 SLIT1 SMARCA5 SMNDC1 SOX2 SPATS2L SPOP SPOUT1 SPTBN1 STAM2 STAT1 STIM1 STK36 STX10 SV2B SYBU SYNGR3 SYNJ2
TJP1 TLN1 TMCC1 TMEFF1 TMEM131L TMEM138 TMEM25 TMEM276 TMEM59 TNFRSF21 TRIM33 TSC22D2 TTLL5 TTN TTYH1 TUBA8 TXNDC16 UBAP2 UBR3 ULK2 UNC13C UQCC1 USP36 USP48 USP5
USP9X VCP VDAC2 VPS33B VPS54 VSTM2A WASHC5 WASL WDFY3 WDR20 ZBTB20 ZC3H18 ZFAND6 ZMPSTE24 ZNF532

Targets supported by HITS-CLIP, PAR-CLIP (165):
ABCA2, ADGRL1, ADRM1, AFG2A, AGRN, ANKHD1-EIF4EBP3, ANKRD17, ANKRD52, ANTXR2, APH1A, ARHGAP35, ARIH1, ATG9A, ATN1, ATP2A2, ATP6AP1, BAHD1, BAZ2A, BBX, BIRC6, CAND1, CDS2, CELF1, CHTF8, CIT,
CLU, CMIP, CNR1, CPSF1, CSNK2A1, CTTN, DDA1, DDIT4, DENND4B, DNAJA1, DSP, DYNC1H1, DYNLL2, E2F7, EP300, EXTL3, EZR, FASN, FAT4, FBXL18, FBXL19, FBXO28, FEM1C, FLCN, FLNA,
FN1, FXR2, FZD8, GON4L, GPS1, GRB2, HECTD4, HSPA12A, IFRD2, INCENP, ISCU, ITM2B, KANK2, KDM3B, KDM5C, KIF3C, KLC2, KLF2, KLF6, KMT2A, KMT2B, KMT2D, KYAT1, LDLR, LRP10,
MCM5, MEF2D, MEN1, MPRIP, MSL1, MX1, MYC, MYH9, NDRG1, NELFB, NEURL4, NFATC3, NFKBIB, NPLOC4, NUFIP2, PABPN1, PCDH1, PCDHGA12, PEAK1, PEX5L, PHC2, PIP5K1C, PITPNA, PKD1, PLCB3,
PLEC, PLOD3, PLXNA1, PPP2R2A, PRKDC, PROSER1, PRPF8, PSMB4, PSMD2, PSMD3, RAI1, RALGDS, REEP4, RERE, RNF216, RPTOR, RRBP1, RSBN1L, RUSC2, SEC16A, SEC24C, SEMA7A, SETD5, SGPL1, SGSM3,
SKI, SLC35B2, SLC39A1, SLC45A4, SORBS2, SPTBN2, SRRM2, SRSF2, STAT3, STRN4, SUPT6H, SYMPK, TATDN2, TEAD1, THBS1, TNPO2, TOB2, TPM2, TTC3, TUBA1A, TXNRD1, UBA1, UBE2G2, UBR4, UNC5B,
UQCR10, URB1, VIM, WARS1, WASF3, WBP1, WIPF2, XPO7, YWHAG, ZBTB4, ZCCHC14, ZFHX3, ZIC2, ZMIZ2, ZNF609

Targets supported by HITS-CLIP, PAR-CLIP, qCLASH (12):
CREBBP ELOA ZNF385A SLC25A3 KPNB1 CIC EGR1 ATMIN DNM2 IRF2BP2 HGS PIEZO1

Targets supported by HITS-CLIP, qCLASH (4):
ARFGEF2, PEDS1, MED12, C2CD2

Targets supported by PAR-CLIP (2130):
SF1, GPR137, SNRNP200, NAB2, GRB10, KLF10, COL6A2, MBD6, NEURL1B, LMNB2, CDK6, MAP2K1, ZNRF3, EFTUD2, SPINDOC, RAN, ZNFX1, CDC42SE1, RPN2, PICALM, IGF2BP2, CHMP7, CBARP, PPP4R3A, CHD8,
CDAN1, PHETA1, SMAD3, PDP2, PKMYT1, SLC25A23, FGFR1, RBM38, NXF1, TPRN, DCAF7, SDR39U1, KCNH3, PER1, RXRB, ERGIC1, SART3, AIMP2, MTCL2, CBFA2T2, SPTAN1, SYNPO, HEXB, GNA11, CHAMP1,
TFAP2A, SHANK3, GPR137B, PDPK1, IL21R, CCR5, ELK3, EIF2AK1, SF3B3, CAPNS1, PDE12, RNF103, ERAL1, RABL2B, H1-2, MINK1, LRFN4, CALM1, PPRC1, AIP, HOXA5, KEAP1, SCAMP2, ETV6, MMGT1,
NLGN2, PROSER2, SLC35F6, MUC1, MIER1, DCUN1D2, KMT2C, HNRNPC, TMCO1, DPP3, RSPO4, DNAL4, CDC25A, ZNF445, IQSEC1, TMEM63A, MGAT5, PRSS23, PRDX1, PIAS1, MARS1, HOXA3, KIF26A, KLF11, PLXNA2,
AMD1, WDR90, USP31, KRT81, NEK8, LRRC8B, HMGA1, PAPOLA, HSD17B12, NRDE2, TFIP11, CBX8, SZRD1, KRT86, STXBP1, CCT3, TRRAP, AKT1S1, ARRB1, ITPR3, FMR1, CAMSAP3, TUBG1, POM121C, BLCAP,
NR2F6, MAPK1, RBBP5, NUAK2, PLCD3, PHF3, PCBP1, CDC42, ACTR1A, HDAC7, INTS12, SCARB1, SMARCD2, WDR46, RPL4, B4GALNT1, CLN6, COL1A1, SLC2A1, ATP13A1, IPO9, MED13L, HCFC1R1, DIP2A, BCL2L11,
HSP90AA1, DPF2, NFIA, TFEB, PTOV1, PHF20, NBEAL2, SUPT16H, ERCC2, AOC3, TROAP, CHCHD5, PITPNM2, HMGA2, DPP9, GSE1, ERP29, REPIN1, CDK2, ELOF1, LPCAT1, ZMYND8, IL17RA, LTBR, URM1,
PACS1, STXBP2, ZDHHC3, CDK3, TRERF1, ZNF579, LRP6, KLF16, SLC9A3, TRIM47, ZBTB39, RGS19, MEGF8, ZNF335, WWC3, UBN2, ARL15, SAMD8, ZMAT2, NFIC, ADAM11, FHOD1, NYAP1, BRPF3, MKRN2,
TES, PANK2, YY1, WNK2, PITPNM3, SMARCA4, COPE, RELB, RNPEPL1, SBF1, SOCS5, BCAM, PRRC2B, RABGAP1, OPA3, ID3, ABL1, MTMR4, SLC7A1, FCHSD2, TNRC18, DDB1, ZFP36L2, SIGMAR1, TRAK1,
DUS1L, PEX14, TTYH2, FADS2, FGFRL1, NCAPH2, TCN2, RET, INPPL1, MYADM, IL4R, PCGF2, DRAP1, MBD1, EEF1G, MTCH1, PABPC1L, MEPCE, AXL, URGCP, CRAMP1, PPIP5K1, NR2F2, RBM14, B3GALNT2,
PPP1R10, BRD3, CACNG5, TFE3, RAP1GAP2, ZNF576, DKK1, EIF3B, MAP1LC3B, PRKCA, ZFTA, MLEC, COQ6, BACH2, CCNL1, NKX6-1, MBOAT7, TMEM145, WASF2, SCAF1, PXDN, AREL1, GNAI2, PRMT2IP, DBN1,
ELK1, TMEM165, SSH3, SAP130, RNPEP, RNF157, PROSER3, PLOD1, B3GALT6, CBFB, DNAJB2, THAP4, HDLBP, AMOTL1, ADGRB2, DIDO1, S100A14, EHMT2, IFT140, SSR2, MARK4, CDKN2B, ORC2, CAVIN1, CLSTN1,
MANBAL, ZNF696, MOGS, LAMC2, RTKN, SHISA5, SGK1, CDC42BPB, SNRNP70, TGFB1, CEBPB, NAA30, TRAF4, CAMTA2, FOSL2, ASH1L, ANXA7, UFL1, MECP2, HELZ2, SSBP3, NANP, PPP6R1, NDUFA11, TNK2,
PNPLA2, MAST2, CDX2, WSB2, DVL1, SLC25A22, PAQR4, NAGLU, FADS1, ENO1, GCN1, ZDHHC18, ITGB4, BPNT2, PRCC, CKMT1B, CCND3, HNRNPUL1, MAFK, VARS2, BRD2, DUSP2, LAMA5, MORC2, ZNF428,
AJM1, ASXL1, TLE2, GOLGA2, SLC4A2, RDH11, RNF187, RNF167, SACK1H, ZNF644, PDLIM5, YWHAZ, SNX8, TUBB, ZNF655, MACIR, MAVS, ANAPC5, FZD5, EIF4EBP2, SLC1A5, XRN2, RPF2, SRC, FASTKD5,
C6orf89, GATD1, MGLL, PARD3, PNKD, ZNF687, HIRA, SLC7A5, TFRC, CSNK1A1L, B4GALT1, GFOD1, ARID3A, APOBEC3C, CIAO2A, RSF1, LARGE2, CUX1, BCORL1, FMNL2, NCOA5, SELENON, SSH1, PRXL2B, ORMDL3,
MMP14, TRIM24, MARCKSL1, CPSF4, CMTR1, SURF6, PRR14, LTAP1, CIZ1, XPO6, CSNK2B, ZNF700, ADPRHL1, TWNK, TRMT2A, ADAR, SNX18, TRIM28, MYO5A, SYNGR1, HCFC1, RANBP10, ARHGEF11, SYNE2, MINDY4,
MAPK3, SHMT2, SYDE1, POLM, SCAP, ZBTB41, RREB1, CCDC97, LRRC41, IER5L, SLC29A1, VWA7, THOC5, WBP2, NACA, ZNF384, NDRG3, RBM4, GRHL3, RARA, NDUFS3, ATG4B, GABBR1, TMEM184A, ATXN1L,
USH1G, AOC2, AKAP10, PLSCR3, CARS1, SLC75A1, MLXIP, SMARCC1, CDCA5, ZNF778, LMTK3, LRRC58, PPP4R1, TACC2, PPP1CA, NTN1, VASP, RNF111, SNAP29, EIF4G3, SF3A1, RHOF, RMND5B, CLIC4, TFAP4,
PCNX3, NDUFS1, PTPRU, RAB25, PGAP3, DESI1, TLK2, PYGL, UNC13A, AKAP13, ITGA2, ACTN1, DPYSL5, SRF, VAT1, ARC, LENG9, BCL3, GGNBP2, ACHE, FGF18, NEK7, SLC37A4, DVL2, NT5DC2,
TBC1D16, CELSR1, SMG5, GTPBP1, CRABP2, SCAF11, RHBDF2, ALKBH5, STARD3, COPZ1, MBD2, H1-3, TAOK2, HIPK1, ATF7IP, RCOR2, ALDH18A1, C2CD3, ITCH, ARFGEF3, MYO18A, ESRP2, TTC33, GAPVD1, ORMDL2,
ERG28, IGFBP2, TASOR2, PLD3, EHD2, SLC25A39, CYP2S1, EEF2, NAPA, SUPT5H, RTEL1, VEZF1, GNB1, RUSF1, RPSA, LSM2, NUP153, FBXO42, HEG1, ZC3H3, SPRED2, SIPA1, USP19, PRR14L, FLII,
PPP1R9B, TAF10, SIPA1L1, SLC39A9, BBC3, KIF20A, CLDN15, TMEM94, LIMK2, SEMA6A, DUSP8, PPP1R15A, ABCC1, PPFIA3, FBRSL1, AHCY, SLC43A2, SYNCRIP, SCAMP5, TMED4, TCF7L2, NOS3, TMOD3, CERS2, ACIN1,
BCAR1, ENSG00000250644, AQP5, NAA25, NFYC, ATXN2, ACVR1B, VPS37D, PKM, STRN3, RDH13, SQSTM1, WEE1, TMOD2, GANAB, ADCY6, PLEKHB1, ANKRA2, CSK, KIAA0930, NCOA6, FLYWCH1, B4GALT5, G6PC3, CDC20,
DOCK4, NFKBIA, SLC12A7, MDK, PITPNB, SUPV3L1, ATP6V0D1, ENO3, FAM168A, ADGRF1, SPRY4, CPSF7, BAIAP2L1, NEO1, SENP5, NRARP, RNF213, SERTAD2, ATP1A3, TBPL1, DDB2, DUT, MAZ, ERF, HNRNPA2B1,
F11R, RPS21, H1-4, SYNGR2, JRK, IQGAP1, DIRAS1, TSHZ1, RNASEH2C, BRAT1, BMP7, BRPF1, SLC22A31, ZNF639, ZNF580, PFN1, JUP, UNCX, EMC4, METTL5, ATP8B1, ONECUT3, TSEN54, DNMT3B, SDHAF2,
ZFP36, LGALS3BP, EHD4, OXSR1, FBXO5, C6orf47, PLAU, TECR, OAS3, NCLN, NADK, TOR4A, KLF3, ANKRD11, MEX3A, USF3, LYPLA2, SHISA8, ZBTB22, EEIG1, POU6F1, NECAB3, PLAGL1, FAM117A, ZNF260,
RPA2, CDC50B, ATG14, TOGARAM1, NINJ1, TNRC6B, PDLIM7, TRNP1, ATP5F1A, RIPOR1, RPS9, EGR2, NUDC, NPNT, CPSF6, ZXDC, EHD1, ILF3, CRTC1, TMPPE, CCDC9B, TRIM11, TIA1, SAMD4B, RPL28,
ELFN2, HSP90B1, ISY1-RAB43, RAB14, QPCTL, MIDEAS, NOTCH3, PRDM2, EMD, PHLDA2, HSF1, FAM20C, ZNF646, KANSL2, TIMP2, KCNG1, CTDSP1, GNPTAB, ABI1, DHX38, PIM3, ZYX, TRA2B, H2AC17, SEC24D,
ETV4, MC5R, TNXB, C2CD2L, METTL22, FAM120AOS, CERCAM, TAF7, NDUFB7, RPP25, CASZ1, SHISA4, HOXB3, MC1R, ZNF395, ZNF598, TUT1, HINFP, GCHFR, SHPK, COX7A2, AK1, NDUFV1, PDZD8, ZBED6,
DNAJB11, SIN3A, USP2, ACOT7, SLC27A3, ARHGEF39, CHID1, EXOSC4, HMOX2, BTBD7, CNOT1, ARMC7, TMEM132A, WAC, SMPD1, KIFC2, LAMB3, TMEM63B, PRKCSH, INPP5B, CALU, LRRC59, TLE5, RAPH1, L1CAM,
DHX33, HSP90AB1, CCDC47, TNIP1, PRRC2C, LRRN4CL, PHC3, RITA1, ZDHHC5, MAFG, RPS14, NUAK1, SP6, GLRX5, IRS2, PLIN4, PLEKHO2, OTUD5, ATP6V0A1, ENSG00000284292, COX10, HIST1H3B, TICAM1, MPV17L2, SPRYD3,
MEF2B, ACAP3, LOC112694756, CBX6, ZNF628, LRRC8D, ANKRD13D, RBM10, XYLT2, FOXA1, ABHD2, CNPPD1, PDIA3, CHMP2A, KIF21A, AMOTL2, GPAM, UBE2G1, PIGS, FHOD3, SMG9, PLEKHH3, POLRMT, RPS16, DLGAP4,
MRPS34, RABL6, XPO5, SIN3B, CHMP1A, SNU13, INPP5E, PEDS1-UBE2V1, AAR2, AKIRIN2, TOMM40, BCAS2, QRICH1, GRIN2D, CABLES1, CDC73, HNRNPK, CCND1, HIVEP1, ZFYVE28, PAN3, MEX3D, NUP210, CENPM, FARSA,
RAB11FIP5, ZNF106, CORO1C, CLASRP, SIPA1L3, SMUG1, KIF18B, CDK4, ST6GALNAC6, SRCAP, SETD1A, MGRN1, CDK19, SMG7, RPUSD1, AKIRIN1, ZNF740, REXO1, WDR33, SYVN1, SLAIN2, BMI1, MARVELD1, UBR2, ARF3,
LSR, PDLIM2, LDHA, FUBP1, CYB5R3, MAP1B, DCAF4, DLST, DLG4, TADA3, MT2A, P2RY6, RGMB, LRRC61, ATF6, TBC1D20, UNC13B, PRPF40A, DSTN, SLC35F1, PHF8, NUP88, SEC61A1, TTC28, SLC22A23,
ZFX, MAPK8, C1orf116, DCAF4L1, CCNL2, LY6E, TGFB2, FANCA, STAT6, POLR2J, DLL1, OGFR, PSRC1, SIRT6, MRPS2, TGFBI, TSPAN3, MPZL1, PHLPP2, GALNT10, SH3PXD2B, EXT1, ZCCHC24, METTL26, SLC29A2,
RPS6KA1, TPBG, PAK2, SMC4, IP6K2, SNRNP48, TCEANC2, DCAF1, PPP1R35, DDX54, MUC5B, TRIM62, LOC128125822, LCOR, TBCCD1, RIMS3, AFAP1L2, LMTK2, TMEM158, CDC42EP4, FASTKD4, NDEL1, ETV5, P2RX5, IVD,
NCOR2, ALDH3A2, MDH2, FKBP8, TRIR, KXD1, PIGC, TNS3, NLGN3, ULK1, ITPRIP, DLX2, MED12L, NACC1, RBFOX2, FBXO46, NCKAP5L, MTHFR, UBTD1, ANKIB1, XRCC3, CHPF2, LCLAT1, ENHO, FBXL20,
VARS1, GARRE1, MAP4, TPD52L2, POLE, EPN1, SMG1, CANT1, GM2A, PTPRF, CDCP1, INTS1, TANC2, PAFAH1B2, ARGLU1, SLC29A3, PSAP, FTSJ3, SORBS3, PTPA, ST14, STK40, PPP2R5D, CDH3, TNS4,
MED15, PRKCZ, PIGT, CHKA, SGSM2, SV2A, DYRK1A, ARHGEF1, DPH2, CD46, SPIN3, DDAH2, PTBP1, RAB21, SP2, DAP3, PIGO, MAP3K2, CHP1, GDI1, BCL9, SBK1, TRIM26, PLCG1, CBX5,
ANKRD54, UBA5, RMDN3, ICE1, JAGN1, SOX9, JUNB, RAB1B, PIAS3, PSMC4, TAGLN2, KDM6B, FOSL1, DPAGT1, RAB3B, SHROOM3, ELL2, OSMR, EIF1AX, SCRN2, ZBTB7A, ADAM10, CCSER2, WDR1, ESYT1,
MYO9B, FBXL16, SPEN, ZNF438, FTH1, EPOP, HNRNPA0, SSR3, PINK1, ABCF2, ADAM9, TAF5L, NAA60, H2BC17, CREBZF, EP400, ENTPD5, TRIOBP, PPP2R1B, ZC3H12C, BNIP3L, PPP1R8, TBCC, UBE2I, RBFA,
SACK1F, NDUFV2, C12orf76, ARHGAP1, PNPLA6, SERPINE2, BTBD2, KAT6A, ZNF24, MIER2, PHF21A, SLC25A6, KHSRP, BRAF, FAM3A, TSPYL4, ZNF467, SDC4, PCNX1, MYO1E, GDF11, NRM, DICER1, EFNB2, TBC1D9B,
PTPRJ, FKBP1A, HERC2, TCF7, CFL1, DONSON, GRAMD1A, CNPY3, EMC9, LETM1, RPL22, POLE4, PPP1R37, ESRRA, ACTMAP, TENT4A, ZNF503, NOLC1, BRD4, CDC45, APP, SLC35C1, NISCH, SLC16A3, MDM2,
LIMD2, TAF9, CALM3, TOB1, SEH1L, ASB13, MED22, CTC1, NQO1, ITGA3, ABCC10, SIRT2, C3, UBAP2L, HIF1AN, MCM3AP, RBM33, RPLP2, SNAPC2, RPS6KA4, BSG, ANGEL2, DAP, TMEM109, CHCHD10,
HNRNPU, CTSA, TTI1, PAK4, SHROOM2, EIF4G2, ABL2, HOXB5, SNRPD2, SETD1B, TBX3, THEMIS2, TRIM27, PPTC7, NIBAN2, FBXL17, TPP1, OGDH, MFAP1, CAPRIN1, NLE1, NCAPH, KLF5, MCM7, KMT5C,
RAB35, DDHD1, ADCY1, ANKRD46, C1orf159, VANGL1, MED28, RXRA, H6PD, PAK6, TJAP1, MED25, FOXC1, L3MBTL2, UHMK1, WDR73, BPGM, IER3, NCBP3, THRA, CDC5L, SCNN1A, DAG1, FUT8, AARS1,
CCNF, CAMSAP2, GSTP1, RRN3, LRP1, CANX, MRPL4, CPD, USP28, ADAM19, SPATA2L, PPARA, RO60, SF3B1, DDIAS, ZMAT3, LRWD1, SAMD1, SRGAP1, TNFAIP1, ENSG00000260272, CYTH1, EEF1A1, ENSG00000282988, U2AF2,
NOTUM, GRK6, USP11, RFX1, MICB, RAB5B, FLNC, LYSMD1, PHB1, DAB2IP, FOXO4, WDR62, HIVEP3, ERBB2, EFNA5, PHRF1, ZNF707, CDH24, SPATA2, TULP1, SESN3, PIM2, NF2, PRR12, CHST3,
MYD88, TKT, RPS6, SFT2D2, RNF40, TBKBP1, UBE2S, PPM1G, AMMECR1L, PNPLA8, TNRC6A, LRP5, TXNDC5, HCN3, UBXN6, RUNX3, ENSG00000241489, ASAP1, ELF3, HEATR6, ATF6B, GET4, PANX2, NEU3, YTHDF1,
ZSWIM6, RPAP1, ELOVL1, IRF2BPL, SCIN, YY2, ATF7, PBXIP1, EPS8L1, GGA1, SAMHD1, CDK12, CHD5, CHERP, NDUFA9, MARCHF2, LTBP2, TPM4, KCNC4, CHEK1, CLDN12, MAP3K12, CDKN2A, SEPTIN4, DELE1,
TBX18, RPS8, SEMA4D, DHX30, CUEDC2, IRAK1, TOR2A, FAM168B, HM13, USP42, NPHP4, NUCB1, CKB, CSNK1E, R3HDM2, AGO1, PLK1, MAFB, FAM171A1, MZF1, MYL12B, GALNTL6, GDE1, STIP1, SLC25A10,
GPC1, NAV1, HOXA7, PARP16, KLF13, NCKIPSD, FAM216A, H2BC14, IMPDH2, UHRF2, ATXN7L3, BRD8, C1QTNF6, NSD2, PANK3, RPL15, DOCK6, STK4, TRIB1, SPEG, ADAM8, MVP, EIF2S2, SRP68, HSPG2,
NUMB, ANKRD33B, AKAP8, CHD4, EVI5L, FHIP2B, HERC1, ZNF783, MAX, IGFBP4, NACC2, SPNS1, SPECC1L, TMEM179B, POLR3F, NKX1-2, CLCN3, NSD1, NECTIN1, GTSE1, SEPTIN11, MYO10, FOXO3, TP53INP2, IGSF9B,
NUP188, VGF, NUMA1, STK35, SEMA6B, ARHGAP39, JADE2, PCNX2, CDCA2, TMEM87A, SAE1, RAP2C, ICMT, SNW1, COASY, ATOSB, EDC4, TOPBP1, TNFRSF1A, TP53INP1, TRAF3, RPL27, R3HCC1, WDTC1, NCSTN,
CBX4, STK25, ZNF367, ZNF845, FAT1, GBA2, GOT2, TFCP2L1, ATP2A3, ASF1B, PRKACA, BET1L, MRPL10, MALSU1, TPI1, MCL1, IPO5, CSTF2T, ACLY, ENSG00000260836, SRSF6, SHC1, EMP3, TPCN1, SFSWAP,
EPHA4, RCOR3, G6PD, RBCK1, ARRDC2, DCAF5, KLHL21, SF3B2, MALL, IPO4, TAB2, MAP7D1, CC2D2A, ECHS1, ANAPC15, METAP1, CYP26B1, CLIP2, PPARGC1B, HYAL2, ITM2C, CHPF, ENSG00000254692, TONSL, ZDHHC8,
LBR, MTRFR, TRIM14, SMAD4, PITPNM1, CLPTM1, PWWP2A, XRCC6, UNKL, PGF, VCL, PLXND1, RUNX1, BUB1, TYK2, SFPQ, PHF12, PRR36, PPP2R5B, LINGO1, TIAL1, UBTF, NAA50, PHGDH, GRAMD1B,
THEM6, UNK, VCPIP1, B3GNT7, RPL10A, MOCS3, CERS6, SMOX, MUC13, ZNF207, CLSTN3, RNFT2, UBALD1, EMID1, DLG5, KIRREL1, CDK16, IL2RB, POLR3A, SYNRG, SPRYD4, DDAH1, RBM42, DVL3, ACD,
SEMA3F, TSC22D4, DNAAF5, FARP1, ENTREP3, PUM2, CASKIN2, NALF2, ARFGAP1, ARID1A, ABCA7, OSBPL2, IRF3, ELP5, NDUFB4, TUFM, RRAGD, ZC3H7B, ANXA11, HDAC5, PMEPA1, ADGRA3, XBP1, LARP4B, PABPC4,
PIM1, ITGA5, CC2D1A, ECE1, SPAG5, ASPH, DAZAP2, TAF1C, LATS2, GSK3A, MAP1S, PATZ1, ARIH2, GPX8, HBEGF, SH2D3A, DRG2, ZNF827, DDR1, ATL3, ATP6V1F, DHX9, PLK2, NKAPD1, CABIN1,
UPF1, ATAT1, NPTN, PDPR, ACADVL, NFATC4, KIF1C, SIK2, CNOT12, ZNF764, INO80, MYO1D, BCAT2, SOCS7, NKD1, MAD2L2, USP1, EXOC7, UBE2E2, ZNF460, TSR2, NUP155, ANKRD40, EEF1A2, SP1,
CLUH, MAL2, FAM120A, SCAMP4, BLOC1S3, CSF1, SRSF1, OPLAH, RPRD2, RBM12, C19orf53, ARMC6, PSMD6, ZNF362, MAPK8IP2, ZNF547, TMC6, LIF, HTATSF1, PREX1, KDM2A, CKAP5, MSN, BSDC1, GPI,
ARHGAP19, BYSL, NQO2, TBC1D10B, ESAM, BCL2L1, LYST, ZFP41, MTMR3, DDX49, CRIM1, SPINT2, PGAM5, TACO1, ADGRA2, RASA2, DUSP16, PGAP6, CDKN1A, PRSS8, NUMBL, UNG, ENSA, UBN1, LLGL2,
ZMIZ1, KLF9, LENG8, RTL8C, CNNM3, CNTROB, H2BC5, XPOT, MROH6, MYO5B, QSER1, PLAGL2, ASIC3, NFIX, GTF3C1, NFKBIE, TRAM1, CLIP1, PES1, SETDB1, AKAP12, COL6A6, SLC39A14, G3BP1, GRHPR,
PYGB, AXIN1, ZBTB46, ST3GAL1, ZSWIM8, ZC3H4, RELT, CD99L2, LRRN1, ZHX2, ADNP2, GAA, SCD, PRRC2A, EMC1, LRRC8A, LRFN1, DHCR7, YRDC, BCL9L, CELSR3, DNAJB1, MBNL2, SLC39A6, NFE2L1,
ABR, MAP3K14, JAG2, EWSR1, HIC2, RAD9A, BLTP2, ATP6V0B, SSTR1, INTS3, ZHX3, CNOT4, RPL37, GIT1, AGO2, FRAS1, WDR6, NCS1, ARID5B, CYB561, TOR1AIP1, GTF2F1, WWTR1, STAT2, SEMA4B,
CDCA7, PCYT1A, WDR45B, ENAH, TMUB2, MLLT1, CAPN1, AFF4, VAV2, BAP1, ADGRG1, CYFIP1, HNRNPDL, EXOC8, CITED2, ORC5, DBNDD1, PTPRS, COX17, DHCR24, LNX2, WDR77, MTPN, RPL3, ZNF766,
SELPLG, ZFR, ELAVL1, INO80B, SMCR8, COMMD4, ZNF787, CRK, LGALS1, SSR1, RETREG2, SCYL1, CLCF1, ITPKC, ATP2B4, VKORC1L1, F2RL1, PURA, BAG4, CITED4, MFN2, ANTXR1, CLDN7, CXXC1, CDH15,
NUDT3, PJA1, MDC1, MANEAL, TAPBP, CHCHD3, TRIM8, RAD54L2, PEX11B, PIP5K1A, PIK3CG, IKBKB, LZTS2, CRTC3, CHAF1A, RC3H2, TET3, RTRAF, MAP2K7, HOXC10, ZNF710, CEP170B, PAXIP1, PTMS, ASIC1,
ATAD3A, GPN1, PYGO2, PGAP4, NEDD4L, CYB561D1, TAF6, FUT4, DENND5A, NELFA, SLC35A4, BABAM1, DCP1A, PHC1, USF2, NUDT21, LMNA, FDFT1, TEX261, LPCAT4, WNK1, ZBED4, ZMYM3, SWSAP1, WDR59,
SBNO1, SHARPIN, CDC42EP3, PPP1R12C, PIP4K2A, TUBA1C, TAF4, EPS8L2, H2BC21, COPS7A, ESPL1, FAM32A, MFGE8, GBF1, WIZ, MRPL21, TMEM255B, GSPT1, R3HDM4, POM121, SMARCC2, KAT2A, ZSWIM4, TRIM25, NCAPG,
RPL27A, LARP1, GRINA, MSI1, HELLS, MGAT1, SEPTIN9, SRRM1, PXN, EIF3H, FBRS, SPPL3, CCNJL, BICD2, TIMM44, AMH, LTBP4, DCAF8, BCAR3, SLC10A3, DEDD2, ZNF862, LGMN, ZSWIM1, EIF3D,
FLRT3, SUSD6, TEAD3, RAB11FIP4, FAM222A, SH2B3, JMJD1C, FCRLA, OXR1, TTC9, MTOR, ATP5MF, ASB8, DCBLD2, BTBD6, TAB3, TPM1, CD47, RBBP6, SLCO4A1, DDOST, ELF4, TRMT112, VWA1, CKAP2,
GIGYF1, MBTPS1, MAP3K3, SGTA, IMPA2, GATAD2A, SLC38A1, REEP5, RECQL4, ATAD2, SLC2A6, SLC25A1, POU4F3, AGAP1, CD2BP2, PODXL, IGLL5, ZKSCAN1, PFKFB2, FNBP1, EYA3, MAGED1, GTF3C4, CDK5, ZFPL1,
SF3B5, RPS6KB1, EXOC5, TRIM44, LASP1, RIPK4, DDX23, CCNI, SREBF1, CYSTM1, PLAUR, OTUB1, SLC52A2, TTYH3, DMWD, BABAM2, TCF20, NOP10, GALNT2, TCF19, SLF2, KPNA2, SREBF2, VGLL4, ELL,
YWHAH, BMPR2, MT-CYB, RANGAP1, GPATCH8, VPS72, GUCY1B1, CNOT3, ZNF319, ANAPC7, AKAP11, DHX37, PEG10, MKI67, FOXJ3, CRTC2, ATP6V1B2, PDIA4, DSC2, RRP12, MIEF1, POLDIP2, NSUN5, YEATS2, SOCS1,
ACTN4, RAI14, DOT1L, BAG6, DNAJB6, SYNE3, CCDC6, AKAP1, ACBD5, MAP3K9, ANKRD13B, EHBP1L1, TK1, TEAD2, RARG, TMEM50A, TULP4, RNF31, RRP9, PDE4A, COX15, PLXNA3, MYL9, CUEDC1, TACSTD2,
IFFO2, PEX26, BOP1, AHDC1, YLPM1, UCK2, NUP98, COL6A1, RELL2, PCED1A, PLA2G6, IRS1, NR4A1, APOBEC3F, MRC2, POU2F1, HUWE1, TMBIM1, INPP5K, NDOR1, DNMT1, KCNN4, MICU1, VAPA, ATP5PB,
ZNF212, MYG1, ITPK1, GLE1, MTRR, JAZF1, TIMM50, GID8, CYBC1, DNM1, GORASP2, ARHGEF18, FAM53C, FIRRM, TARS2, SOCS3, GJB3, ARF1, PRMT5, FCGRT, TRIP6, CD81, YTHDF2, DHX16, RGMA,
SF3B4, SLC35E4, USP20, SLC5A6, TRAPPC1, VAPB, IRF1, MIDN, DTX2, SLC25A14, PSD3, SLC6A6, CSF3, FOXM1, MMP24OS, MED13, ZNF318, LYPD3, FKBP9, IGF2R, LAD1, ITGB2, MXD4, FOXF1, MGA,
BLOC1S2, NOL6, KIF21B, SH3GLB1, MAEA, RAB5C, ZBED3, TFPI, WNK4, AP1G1, KLHL29, GJA1, TANC1, AR, MKLN1, APLN, FMNL3, GMPPB, MLF2, PATL1, KMT2E, PNPO, ASB1, NCOA3, ANXA2,
MLLT6, NDUFC2, IRF8, TMEM39B, ASCC2, E4F1, RNF44, MAPKBP1, DGKD, H2AC4, HMGXB3, MAP3K11, SIAH2, DENND2B, CHD2, PI4KA, KIF13A, IP6K1, SGPP1, ARHGEF2, MTCL1, EPAS1, MAPKAP1, CTDSPL2, TBC1D5,
MDN1, KIAA2013, MOB3A, SEC31A, ADIPOR1, TRIAP1, RAF1, GNS, FLNB, EGFR, SAFB2, TMEM107, XPNPEP3, ARHGEF26, FAM131A, DNAAF3, FOXJ2, ARRDC4, MAP4K1, BICRA, RTL8A, TTPAL, TRAPPC10, HNRNPR, SH3PXD2A,
CDK2AP1, RPL8, HOXA11, CALCOCO2, CREB1

Targets supported by PAR-CLIP, qCLASH (46):
- AP5B1 (adaptor related protein complex 5 subunit beta 1)
- ARHGAP23 (Rho GTPase activating protein 23)
- ARHGDIA (Rho GDP dissociation inhibitor alpha)
- ARL8A (ARF like GTPase 8A)
- ATXN2L (ataxin 2 like)
- CAD (carbamoyl-phosphate synthetase 2, aspartate transcarbamylase, and dihydroorotase)
- CAPZA1 (capping actin protein of muscle Z-line subunit alpha 1)
- CCDC85C (coiled-coil domain containing 85C)
- CDH1 (cadherin 1)
- CENPO (centromere protein O)
- CNN2 (calponin 2)
- COIL (coilin)
- DUSP4 (dual specificity phosphatase 4)
- EIF4G1 (eukaryotic translation initiation factor 4 gamma 1)
- EIF5A (eukaryotic translation initiation factor 5A)
- EPHA2 (EPH receptor A2)
- FOXK1 (forkhead box K1)
- GAK (cyclin G associated kinase)
- GLB1 (galactosidase beta 1)
- HIC1 (HIC ZBTB transcriptional repressor 1)
- HIPK2 (homeodomain interacting protein kinase 2)
- HSPB1 (heat shock protein family B (small) member 1)
- LDB1 (LIM domain binding 1)
- LIMK1 (LIM domain kinase 1)
- MNT (MAX network transcriptional repressor)
- MON1B (MON1 vesicular trafficking associated B)
- MT-ATP6 (mitochondrially encoded ATP synthase 6)
- MT-CO3 (mitochondrially encoded cytochrome c oxidase III)
- MT-ND2 (mitochondrially encoded NADH dehydrogenase 2)
- MTSS2 (MTSS I-BAR domain containing 2)
- MYBL2 (MYB proto-oncogene like 2)
- NCAPD2 (non-SMC condensin I complex subunit D2)
- NOTCH1 (notch receptor 1)
- NUP85 (nucleoporin 85)
- PHLDA1 (pleckstrin homology like domain family A member 1)
- RPL18A (ribosomal protein L18a)
- RTL6 (retrotransposon Gag like 6)
- SETD2 (SET domain containing 2, histone lysine methyltransferase)
- SFN (stratifin)
- SH3GL1 (SH3 domain containing GRB2 like 1, endophilin A2)
- SMARCD1 (SWI/SNF related BAF chromatin remodeling complex subunit D1)
- TPM3 (tropomyosin 3)
- TRAP1 (TNF receptor associated protein 1)
- UBR5 (ubiquitin protein ligase E3 component n-recognin 5)
- ZFP36L1 (ZFP36 like 1 zinc finger CCCH-type)
- ZNF746 (zinc finger protein 746)

Targets supported by qCLASH (48):
HDAC10, KIAA1549, BZW1, SLC2A4RG, TUBB4B, RPS3, KDM5B, CENPB, TOX4, MT-ND5, TBC1D2B, CASC3, PFKP, SLC35B4, HMGN2, VAT1L, ZDHHC24, PKDCC, LRIG1, UBE2N, HAPSTR1, ZFAND3, PTPN23, DYRK2, PPP3CA,
GPX2, SH3BGRL3, CCZ1, ITPRIPL2, KIF13B, ARAP3, FRMD8, HDGFL1, COL18A1, SRP72, AAK1, MAML1, RBPMS, TACC3, DUSP7, CNP, LIPA, TNFSF14, RSL1D1, LRRK1, PGRMC1, GNA12, PDLIM1

microRNA: hsa-miR-744-5p
